Gene list: SMN1
Species: Homo sapiens
Database: Harmonizome dataset NURSA Protein-Protein Interactions
Description: survival of motor neuron 1, telomeric. This gene is part of a 500 kb inverted duplication on chromosome 5q13. This duplicated region contains at least four genes and repetitive elements which make it prone to rearrangements and deletions. The repetitiveness and complexity of the sequence have also caused difficulty in determining the organization of this genomic region. The telomeric and centromeric copies of this gene are nearly identical and encode the same protein. However, mutations in this gene, the telomeric copy, are associated with spinal muscular atrophy; mutations in the centromeric copy do not lead to disease. The centromeric copy may be a modifier of disease caused by mutation in the telomeric copy. The critical sequence difference between the two genes is a single nucleotide in exon 7, which is thought to be an exon splice enhancer. Note that the nine exons of both the telomeric and centromeric copies are designated historically as exon 1, 2a, 2b, and 3-8. It is thought that gene conversion events may involve the two genes, leading to varying copy numbers of each gene. The protein encoded by this gene localizes to both the cytoplasm and the nucleus. Within the nucleus, the protein localizes to subnuclear bodies called gems which are found near coiled bodies containing high concentrations of small ribonucleoproteins (snRNPs). This protein forms heteromeric complexes with proteins such as SIP1 and GEMIN4, and also interacts with several proteins known to be involved in the biogenesis of snRNPs, such as hnRNP U protein and the small nucleolar RNA binding protein. Multiple transcript variants encoding distinct isoforms have been described. [provided by RefSeq, Jul 2014] (NCBI Entrez Gene Database, 6606)
Link: http://www.ncbi.nlm.nih.gov/gene/6606
Set type: interacting protein
Association: protein-protein associations by co-occurrence of proteins in complexes recovered using IP-MS
Measurement: protein complex by immuno-precipitation followed by mass spectrometry

Genes (3):
GEMIN4, DDX20, GEMIN5
